soft palate development
Bos taurus, Gene Ontology annotations

The biological process whose specific outcome is the progression of the soft palate from an initial condition to its mature state. This process begins with the formation of the structure and ends with the mature structure, whatever form that may be including its natural destruction. The soft palate is the posterior portion of the palate extending from the posterior edge of the hard palate.

Identifier: GO:0060023
Synonyms: palatum molle development; velum palatum development
Parent terms: is a animal gross anatomical part developmental process; part of secondary palate development
Aspect: biological process
Evidence codes: IEA electronic annotation

Genes annotated directly (1):
- FOXE1 (forkhead box E1): involved in, IEA
